Organism: Homo sapiens
Source: Enrichr library TISSUES Experimental 2025
Set type: genes or proteins expressed in a tissue or cell type
Resource: https://tissues.jensenlab.org/Search

Genes (1337):
ACAP2, TES, HLA-E, SPAG16, NDUFV1, KRT76, S100A5, TEX35, HADHA, CUL3, CRLF3, ANKRD49, ZFAND5, PNRC1, HNRNPL, KRT24, HNRNPF, DRC2, INF2, KRT16, TSNAX, MACF1, ITGAE, ATRAID, ITM2B,
PLEKHJ1, RAP1GAP, SEPTIN10, IL10RA, PRR13, RAB11A, POTEH, KRI1, RANBP2, TGFBI, FUS, EEF1A2, SUN2, CLTC, ATXN10, TLN2, TTBK1, PLAA, DDOST, PSMA3, TCFL5, EIF3E, ARID1B, PARK7, H1-10,
H2BC9, HNRNPAB, NEFH, RASAL3, MCM3, MIEN1, UBC, HNRNPUL1, ACLY, EIF3F, HTATSF1, PP2D1, FAM171A1, ATP5F1B, CAPZA2, SERINC3, SH3KBP1, SAP18, NOMO3, AKTIP, EXOC5, USO1, SMARCE1, TM2D3, ILF2,
UNC50, EVL, SERBP1, MKRN1, PRKCSH, ITGAM, FMNL2, AHNAK, DDX42, EIF4H, AP2A1, KRT31, FHOD1, NOTCH2NLB, SH3BGRL, EIF2S2, LOC112694756, RPS6KA2, MAT2B, ESRRA, ARHGEF1, GFAP, SERINC1, CRAMP1, RSRP1,
PDCD6IP, SERPINA1, KRT2, UQCRC1, IQGAP1, TMEM71, ALDOC, TMEM43, MOGS, VPS33A, DTD1, UHMK1, CANX, KRT33B, FCMR, PPP1R21, ARL6IP1, NFE2L1, GRTP1, SDF4, AMPD3, HBE1, SLC44A2, DOCK8, AKR1B1,
SLC25A12, ABI3, PABPC5, LMNB2, RNF17, XPO4, PDHB, VIM, MYO1F, DDX3X, LCA5, RPL6, PCBP1, FYB1, MACROH2A2, OAZ1, FKBP3, SF3B2, PAPOLB, WDR1, ADIPOR2, APPL1, CEP250, UBE2I, GPD2,
PDIA6, RPTOR, CMYA5, SERF1A, SRCAP, KAT2B, H1-1, PRSS23, ANXA13, GRAP2, GALNT11, KRT6C, PPP1R9A, GSN, APMAP, CDC25B, KMT2E, RNF31, ZAP70, SDAD1, TMEM203, FBL, BNIP3L, OLA1, FNBP1,
GAK, PMPCB, ICAM3, CDK5RAP3, CA14, CHD4, AGAP3, HNRNPA1L2, TACC1, AUTS2, FGG, VCPIP1, GPX4, DTNB, SARS1, THOC2, LAPTM4A, KRT35, STAT1, FBXO34, SMARCD2, TRIM8, PSMD5, METTL9, AP2A2,
ELMO3, RBM12B, EIF3A, RCC2, HSP90AB1, INTS1, MTHFD2, YWHAZ, LDLR, CD69, PRKCH, RB1, CSK, KRT25, FKBP5, PJA2, ACSL4, SFPQ, XPA, TBCB, SEPTIN2, XRCC6, ARPC5, TMEM134, TRIM28,
ESYT2, NPM1, NDUFB4, KLRF1, ALDH9A1, BUB3, SLC25A36, KRT84, ZFP36, ATL3, HLA-C, SYNE3, SGSH, PYGB, SLC25A3, SNRNP200, TUBA1A, NOMO2, COPG2, TXNIP, ZZEF1, PARP10, PTPN6, CAB39, FAM32A,
IER5, TUFM, TMEM59, DUSP6, PPIC, HAX1, STAT3, RGPD4, PSMA6, PPIA, CAPN15, PDIA3, CCT3, BLMH, SEMA4C, RAPGEF1, HSPA1L, RNF44, SELENOT, NHERF1, KRT222, OSGIN2, TAGAP, NCOA4, PDCD10,
PRKAR1A, H2AC14, RBMX, GAREM2, PALB2, IGFBP7, NFS1, DARS2, IGF2R, ACO2, NPRL2, COX8A, CMPK1, SLC25A13, RASGRP2, COX4I1, CD99L2, GRIN2C, PNMA1, ADD1, TMEM230, HDGF, GBP2, LRRC8A, LBR,
FLNA, WBP1L, TRIM25, ARV1, DUSP2, SF1, VCP, UGGT1, PRRC2A, KRT4, THOP1, SLFN13, STAT6, HLA-B, NR6A1, LRP10, ACTR3, HKDC1, EEF1A1, ANXA2, EIF4G2, RBM17, BIN2, H2BC4, FOLR2,
WDR44, SEC61A2, KRT15, SRP72, VSTM4, SACS, FAM117A, PTGER4, CHAMP1, RBMXL1, NUCB2, NOP58, ACTL6A, MTDH, ANAPC11, NUP210L, KRT79, FAM114A2, ARHGEF7, KRT28, DMD, GDI1, BMP6, NFKBID, ATF4,
ZBED5, CKMT1B, SLFN11, KLRC3, TPM2, LMAN1, VARS1, CAPZA1, RPL19, MLF2, PAXX, UBA2, MNDA, RUVBL2, RSPH10B, DEK, WDR82, USP47, TMED10, TUBB6, GGCX, GZMK, TUBB, IFFO1, RPL12,
ERP44, LSAMP, DDX46, RGPD5, CTSD, CREB3L3, CCT6A, MAP1LC3B2, SRPRB, MED12, TAGLN3, RPS6KA6, SEC16A, SLC38A2, MARF1, REC114, GALNT9, COQ10A, NFIL3, RIOK3, TUBB2A, IL2RG, PTPRJ, RPL13A, CRNKL1,
TXNRD1, FASN, CROCC2, PRKAA2, CYTH3, KRT13, PPP1R7, TTC19, HCLS1, SUCLG1, MACROH2A1, IPO8, PYGM, RAB27A, DDX25, SLC6A17, GFPT2, ANPEP, RNF139, EIF4A3, NUP214, KRT12, KRT6B, PGK2, CTCF,
NDUFS2, RO60, TBK1, SEC23IP, APBB1, ERO1A, CERKL, AP1G1, ATP5F1C, KCNG3, GLG1, CAPN12, PPIAL4A, RPS7, CCT7, MTHFD1L, EIF3D, DHX15, FGL2, NES, LRRC8D, THBS1, CAPN2, YPEL1, ARFGAP3,
MPO, PCMTD2, KHDRBS3, CLEC1B, KIDINS220, SUSD6, ITGA2B, ECH1, DNAJB1, GAA, NCK2, MAP7D1, DSG1, RPS6, NHERF4, EXOC8, GSTO1, NONO, GTF2I, HNRNPA2B1, SEC24C, SH3BP1, NUDT5, KLF6, PLS3,
PYGL, FGA, LTA4H, TUBA1B, ACTR2, MYOM2, SOD1, LRRC47, CMC2, ID2, SNRNP70, FGB, VPS33B, CYTH1, CYTIP, EIF4B, GNS, RASAL2, APRT, POLR2B, TUBB4A, ACTL6B, ADAM10, PRPF6, KRT78,
ADRB2, KIF5B, KRT38, PSMB3, HLA-A, BLVRA, NKG7, STRN, RBIS, SASH3, PHRF1, H1-3, PANK4, PAICS, PNPLA8, LPXN, POTEC, KRT74, TMED4, RPS11, DDX17, EIF3CL, GOLGA2, CCAR1, SIN3A,
PDCD4, RFTN1, VASP, RPL3, CALD1, GATA3, H1-5, SPECC1, FAM120A, ACTG2, GPN1, OPTN, PLCXD2, SERTAD1, MYLK, ARHGEF6, ABHD16A, PKLR, PLIN4, HSPA8, TMEM14B, POTEB, PILRB, SEPTIN8, MMRN1,
PFKL, PSMC4, PPP2CB, SERPINB6, FN3KRP, RPL7, DNM2, NCKAP1L, SEPTIN6, RHOC, TPR, DDX4, CDK2AP2, CENPI, KRT9, DUSP14, TPI1, KRT3, GRK3, THOC1, HADHB, CTDNEP1, GYPC, TKFC, SUPT6H,
BTBD6, GSTM2, PRKACG, DDX39A, JAK1, ZBTB38, STK38, DGKD, H1-6, LDHA, EHD2, KRT27, PGK1, GNAO1, EEA1, HIF1A, CST3, AP1M2, ATP5PO, KRT1, RPS6KA5, TRIP12, SPTBN2, NFKBIL1, FAM156B,
VPS4A, DDX24, RTRAF, HNRNPH2, PDIA2, CAPZB, PNN, NUDC, PACSIN2, HNRNPR, BMP2K, CTBP1, CYP26C1, SF3A2, PRR12, XRCC5, IQGAP2, BRD4, NCF1, ARHGAP25, LETM1, CCND3, POTEI, RAN, ITIH3,
CHMP2A, HNRNPDL, CCDC149, RPL5, XKR8, PRKAR1B, CDC73, PRDX5, RAD21, LSP1, NUP160, ADAR, RPS19, CCDC92, BIRC2, NDUFB10, PDXP, PRKCB, PLPP6, ILKAP, SH3GLB2, CALR, PARP8, APEX1, IKZF4,
KRT7, CYRIB, PPP2R1A, TAC4, CAMLG, SLC25A21, CORO1B, IARS1, MBL2, PHB2, AKNA, NOP2, ST13, PRELID1, GALK1, IARS2, SEC14L2, PSMB7, RPN1, WNT8B, NUP50, MIDN, CCND2, SEC31A, MAP2K2,
RRP12, EIF4A1, PLCB2, INPP5D, DTX3L, EIF3C, MYO1D, RTL6, CHST2, KRT19, EIF3L, RAP1A, TAOK2, EPS15, H2BC14, CNOT1, H2BC17, STAT4, PLCD3, HNRNPU, CHFR, ROCK2, ZC3H15, HIPK1, DSTN,
ZCRB1, PDIA4, HSP90AA1, NDFIP1, GIMAP2, HMGB3, MAP7, NAGK, THRAP3, DDX39B, TCIRG1, JCHAIN, CDKN1C, GLYAT, STK26, TBC1D9B, UBB, PACS2, ESYT1, PSMC5, NFE2L2, KIF16B, HNRNPH1, FIGNL1, RAB23,
CARS1, RAB25, NUP62, IRF1, IFNGR1, PPIB, ZFAND6, BHLHE40, KRT32, TUBB4B, CDC123, AIMP1, CCL3, AP1M1, XAB2, RNF41, SHLD2, SLC25A20, PSD4, HMGB2, TERF2IP, RPS27A, CCT5, MCUB, TSC22D3,
RPS6KA1, LRPAP1, RPS5, ZW10, RGPD6, GDI2, MYH9, USP21, ADA2, DSPP, TBC1D10C, PRCP, PTK6, ZNF559, UCP2, RORA, HEXB, DRAM2, PLEKHB2, RGS2, ZNF33A, ANKFY1, HPGDS, SNX32, GZMA,
KLRK1, TDRD15, MIDEAS, RPSA, MRE11, STK10, ABRAXAS2, NAP1L1, RPS9, SMU1, HSPA5, USP13, CRACD, UBA7, KIF23, RNF40, STAG2, PALM3, RNF213, NME2, GOLGA3, TRIM29, ITCH, RHOB, FBXO9,
ECHS1, RAD50, PKN3, DNAJC9, MRFAP1L1, NAA25, ACO1, KRT72, PPP1R12C, CDC5L, MEX3C, LAP3, VPS18, TNNI3, CC2D1B, PTGDR, BCLAF1, NOB1, CAPRIN1, NDOR1, ARMCX6, BTG1, VDAC3, P4HB, LYZ,
SUB1, KRT73, KLRB1, TRRAP, EML3, DCTN2, MYRF, TTLL12, PRRC2C, TBCD, SF3B1, LRRC57, KRT6A, CES1, RSF1, MSN, HGS, SPON2, PSME2, RPS6KA4, MCCD1, TMED9, PRPF8, ARL4C, ZNF786,
MARCHF8, SFXN1, LPO, DIS3, TRIM44, POTEM, GOLT1A, PSMC2, DENND1C, PSMC6, FBF1, PREX1, TRAPPC5, RPL11, RPS3, GINM1, CTSS, PJVK, ATP5PB, AMMECR1, RPS8, CCNG1, DHRS7, COPB1, OSBPL8,
PGAP2, TAX1BP1, SCAF11, PPP6R1, ITGB2, WNT3A, RPL36A, ACAP1, BTBD1, GUSB, GIMAP7, SRRM2, MMP1, RPS12, BTG2, KRT37, ATP6V0E1, H4C15, EIF3M, HNRNPM, TGFBR2, IL18BP, PLEKHA7, APOBR, GZMB,
XBP1, H2AC12, RCSD1, PTGER2, NUP155, TUBA3E, RECQL, WDR45B, MYLIP, AK3, DDX5, PMAIP1, CNDP2, ITSN2, CORO1A, NEDD4L, RGPD3, SRSF1, SLC38A1, VOPP1, HP1BP3, GOLGB1, SIPA1, PAPOLA, TALDO1,
FLG2, MYH10, IFI16, EVI2A, EIF5, TEDC1, R3HDM4, USH2A, TRAF3IP3, STMN4, FUNDC1, ZNF32, AHNAK2, SRSF2, FLNC, METTL3, PSMB2, IER2, QARS1, RPS2, POLR3H, MYBBP1A, MTA2, KRT8, VAC14,
SYMPK, PITPNB, ACTN4, LONP1, KHDRBS1, CACNA1E, PDXDC1, PPP3CB, KRT18, PARP1, VCL, DOK2, DDX1, SLBP, MDH2, DPPA2, RDX, H2BC13, KRT26, CYFIP2, LAPTM5, SEMA4B, TUBB8B, MED14, CCL4,
SF3A1, EIF4A2, CCNDBP1, GCC1, CKLF, EIF3G, GAPDHS, KLF4, KRT23, MAP1LC3B, SINHCAF, MANF, ELOVL5, SLAMF7, TUBB2B, PLCG1, RAB8A, CKMT2, RBFOX2, AP2M1, CTSW, HIP1, HSPD1, RNF4, POMP,
ATP2B3, RPS3A, DNAJB4, YWHAG, CKMT1A, FOS, ARHGDIA, TAF15, PHF11, SNRNP48, CD52, PLTP, RPL10A, LBHD1, BLCAP, GLRX3, NFKB1, GTF3C1, IKBKE, RPLP0, NGRN, PSTPIP1, IL32, PDS5B, ECM2,
CHST12, RNF20, PLEK, KLRC2, ATM, STOM, NOP56, INO80B, ACTBL2, SEMA4D, DDI1, ST6GAL1, SPCS2, MED12L, PRKACB, ARPC3, SPATA9, HMGB1, CXCR4, ETFA, DDIT4, PRAM1, TUBA3C, DHX9, CD160,
ENO1, RPL18A, RPN2, FAM169A, SKIC2, TLL2, ERP29, NARS1, PML, LDHD, HDAC1, CTPS1, EIF2AK2, EAPP, EEFSEC, KRT14, AARS1, PFAS, PTPRC, HNRNPA0, FBXL5, ZC3H18, STMN1, RPS18, ELMOD3,
ILK, DNMT1, USP7, PGM1, ANXA4, RASGRP1, ZNF512, GART, DAB2IP, ADCY1, ZMYM5, PSMD2, CCT8, STRBP, ANXA5, KLF2, BFSP1, IGSF10, GPSM3, RESF1, DTYMK, NOP53, KRT75, ARHGEF3, ARPC5L,
LDHAL6B, NCOA5, KLHDC2, RGPD8, LCP2, RTCB, KRT17, HARS1, GARS1, OSTF1, RAD21L1, CFL2, RPL23A, YWHAB, FAT1, CAMSAP1, GIMAP8, COPB2, TNPO1, MYO15A, STAT5A, ALDH16A1, TUBA3D, ATP5F1A, KPRP,
EFHD2, TMEM248, THYN1, RARS1, PSPC1, SLC35E2B, CTBP2, EIF3H, CCT2, SNX22, CYB5R3, CNN3, TAGLN2, CAPNS1, CCDC85B, AMPH, GCDH, SERP1, MICU2, DAZAP2, PTPN12, ZNF595, ZNF692, H1-4, H2BC1,
PPP1CA, MFAP3, ROCK1, PSME1, RPL4, PLAAT4, RGPD2, CBX3, RACK1, DNAAF3, MTMR12, RPL9, BRD2, ACTN1, CC2D1A, TFAM, GCH1, MDC1, FAM53B, G3BP1, ARHGAP45, PRKG2, ZC3H11A, CNN2, CCT4,
VPS35, EEF2, MFAP3L, PARP4, XPO1, ARL6IP5, ARHGDIB, CBX6, DNM3, CSDE1, WARS1, NRM, HNRNPA3, IDH3A, HSP90B1, COTL1, GABPA, RBMXL2, SON, TTC14, SDHA, CALCOCO2, NUCB1, EHD3, CCT6B,
SLC39A6, NFKBIA, SORL1, CS, AP3D1, FLOT1, CWF19L1, RPS13, UBA1, MCL1, NDUFB2, DDX6, GSTM3, SEPTIN7, RPL8, KRT5, HNRNPLL, STK24, PFKM, ANP32B, BICD1, CDK2AP1, ARFGAP2, LIMCH1, BCAP31,
KARS1, SMCHD1, PSMC1, CAVIN2, NAE1, SPATA17, DOCK6, HSD17B10, ARCN1, KRT36, H2BC18, LDHC, KRT77, TOP2A, SAMD9, NCR3, FMNL3, ANXA6, CCDC88A, IPO4, PPA2, DOCK2, XCL1, SYCP2, PSMA4,
KIF7, PSMB1, VPS51, CIBAR1, TMPRSS13, EIF2S3, TNFRSF1B, ANXA1, TKT, STMN3, YARS1, ZRANB1, ACTN2, SMARCA1, PSMD6, GFPT1, HSPA1A, JUP, HNRNPK, METTL26, TATDN2, KTN1, AKAP13, IL18RAP, YWHAQ,
ARPC2, PPP6R3, ZNF706, DHRS3, ANXA11, ACTG1, ACOD1, ALDOB, NSRP1, GANAB, KPNB1, MRPL52, GNAI2, SNW1, GPR65, HYOU1, CFAP52, NUB1, SART1, GIMAP1, OXCT2, FAM8A1, SCAND3, EIF3I, CX3CR1,
CRKL, MOAP1, ATP5PD, SERPINB1, SUPT16H, GLYR1, TOP1, MKNK2, ARHGAP1, ERO1B, ADD2, DDIT3, AMZ2, EPS15L1, POTEG, CCDC182, TUBB8, IRAK1, RAVER1, AIFM1, PRPF40A, CAP1, POTEB3, USP1, NCBP1,
RBM27, ADH5, PRICKLE4, KRT71, SEC23A, NFKBIZ, ITSN1, BCL2A1, AXIN1, PPA1, SIX5, RNF138

Gene set: LARGE GRANULAR LYMPHOCYTE
